EYA2 (Homo sapiens): relations recorded in curated interaction databases

EYA2 interacts with AATK (IntAct/BioGRID) [PMID 28065597]; ACAD9 (IntAct/BioGRID) [PMID 27432908, 28330616, 28675297]; AGO2 (IntAct/BioGRID) [PMID 27880917]; AKR7A2 (BioGRID) [PMID 27432908]; ARID1A (IntAct/BioGRID) [PMID 27880917]; ARID1B (IntAct/BioGRID) [PMID 27880917]; ATOSB (IntAct/BioGRID) [PMID 32296183]; BAG3 (IntAct/BioGRID) [PMID 27880917, 32296183]; BCOR (IntAct/BioGRID) [PMID 27880917]; CALR (IntAct/BioGRID) [PMID 28330616]; CATSPER1 (IntAct/BioGRID) [PMID 32296183]; CCDC18 (IntAct/BioGRID) [PMID 27880917]; CCDC28A (BioGRID) [PMID 27432908]; CCDC85C (IntAct/BioGRID) [PMID 28514442]; CDK18 (IntAct/BioGRID) [PMID 32296183]; CEP192 (IntAct/BioGRID) [PMID 27880917]; CEP85 (IntAct/BioGRID) [PMID 27880917]; CGN (IntAct/BioGRID) [PMID 27880917]; CGRRF1 (BioGRID) [PMID 27432908]; CIC (IntAct/BioGRID) [PMID 27880917]; CNOT1 (IntAct/BioGRID) [PMID 27880917]; CYC1 (BioGRID) [PMID 27432908]; DCAF11 (BioGRID) [PMID 27432908]; DCD (BioGRID) [PMID 27432908]; DDI1 (IntAct) [PMID 31515488].
EYA2 interacts with DDX39A (BioGRID) [PMID 32393512]; DMRTB1 (BioGRID/HPRD) [PMID 16189514]; DNAJB12 (BioGRID) [PMID 27432908]; DTX2 (IntAct/BioGRID) [PMID 32296183]; DUSP1 (BioGRID) [PMID 27432908]; DUSP21 (IntAct/BioGRID) [PMID 32296183]; E2F1 (BIND) [PMID 12629508]; ENKD1 (IntAct/BioGRID) [PMID 32296183]; ENTR1 (IntAct/BioGRID) [PMID 27880917]; ETFB (BioGRID) [PMID 27432908]; EYA4 (BioGRID) [PMID 28675297]; FAM3A (BioGRID) [PMID 27432908]; FBXO7 (BioGRID) [PMID 35182481]; GDAP1 (BioGRID) [PMID 27432908]; GMPPA (BioGRID) [PMID 27432908]; GMPPB (BioGRID) [PMID 27432908]; GNAI2 (BioGRID/HPRD) [PMID 10906137]; GNAZ (BioGRID/HPRD) [PMID 10906137]; GNB2 (BioGRID) [PMID 27432908]; GPI (IntAct/BioGRID) [PMID 28330616]; GPR3 (IntAct) [PMID 24069330]; GPX8 (BioGRID) [PMID 27432908]; GSE1 (IntAct/BioGRID) [PMID 27880917]; HELZ (IntAct/BioGRID) [PMID 27880917]; HGS (IntAct/BioGRID) [PMID 32296183].
EYA2 interacts with HSPD1 (BioGRID) [PMID 28675297]; IDE (BioGRID) [PMID 27432908]; IQUB (IntAct/BioGRID) [PMID 32296183]; KDM6A (IntAct/BioGRID) [PMID 27880917]; KIF14 (IntAct/BioGRID) [PMID 27880917]; KMT2D (IntAct/BioGRID) [PMID 27880917]; LGALS4 (IntAct/BioGRID) [PMID 32296183]; LZTS2 (IntAct/BioGRID) [PMID 27880917]; MAIP1 (BioGRID) [PMID 27432908]; MED25 (IntAct/BioGRID) [PMID 32296183]; MIA3 (IntAct/BioGRID) [PMID 27880917]; MMS19 (BioGRID) [PMID 22678362]; NBN (IntAct/BioGRID) [PMID 27880917]; NCOR1 (IntAct/BioGRID) [PMID 27880917]; NCOR2 (IntAct/BioGRID) [PMID 27880917]; NDUFA9 (BioGRID) [PMID 27432908]; NDUFAF3 (BioGRID) [PMID 27432908]; NDUFAF4 (BioGRID) [PMID 27432908]; NME1 (BioGRID) [PMID 27432908]; NPPC (BioGRID) [PMID 27432908]; OXA1L (BioGRID) [PMID 27432908]; PATZ1 (IntAct/BioGRID) [PMID 32296183]; PAX9 (IntAct/BioGRID) [PMID 32296183]; PHKA1 (BioGRID) [PMID 27432908]; PHKA2 (BioGRID) [PMID 27432908].
EYA2 interacts with PHKB (BioGRID) [PMID 27432908]; PHKG2 (BioGRID) [PMID 27432908]; PIGT (BioGRID) [PMID 27432908]; PIN1 (IntAct/BioGRID) [PMID 32296183]; PNKD (BioGRID) [PMID 27432908]; POGZ (IntAct/BioGRID) [PMID 32296183]; PRRC2B (IntAct/BioGRID) [PMID 27880917]; PSME3 (BioGRID) [PMID 28675297]; PTEN (BioGRID) [PMID 28675297]; PTGES3 (IntAct/BioGRID) [PMID 28330616]; PUM1 (IntAct/BioGRID) [PMID 27880917]; QPCTL (BioGRID) [PMID 27432908]; RAVER1 (IntAct/BioGRID) [PMID 27880917]; RBM20 (IntAct/BioGRID) [PMID 27880917]; RBPMS (IntAct/BioGRID/HPRD) [PMID 16189514]; RFX2 (IntAct/BioGRID) [PMID 32296183]; ROR2 (IntAct/BioGRID) [PMID 28065597]; SCO1 (BioGRID) [PMID 27432908]; SCO2 (BioGRID) [PMID 28675297]; SEC16A (IntAct/BioGRID) [PMID 27880917]; SIX1 (IntAct/DIP/BioGRID/HPRD) [PMID 10906137, 19497856, 20211142, 21516116, 23435380, 32296183]; SIX2 (IntAct/BioGRID) [PMID 28514442, 33961781]; SIX4 (IntAct/BioGRID/HPRD) [PMID 10490620, 10906137, 27880917]; SLC3A2 (BioGRID) [PMID 28675297]; SNRPC (IntAct/BioGRID) [PMID 32296183].
EYA2 interacts with SNX6 (BioGRID) [PMID 28675297]; SPG21 (IntAct/BioGRID) [PMID 32296183]; SUOX (IntAct/BioGRID) [PMID 32296183]; TEKT4 (IntAct/BioGRID) [PMID 32296183]; TEKT5 (IntAct/BioGRID) [PMID 32296183]; TFAP2A (IntAct/BioGRID) [PMID 24835590, 27880917]; TFAP2C (IntAct) [PMID 24835590]; TFG (IntAct/BioGRID) [PMID 32296183]; THEM6 (BioGRID) [PMID 27432908]; TIMM21 (BioGRID) [PMID 27432908]; TLE3 (IntAct/BioGRID) [PMID 27880917]; TLE5 (IntAct/BioGRID) [PMID 32296183]; TMCO1 (BioGRID) [PMID 27432908]; TMEM9 (BioGRID) [PMID 27432908]; TNRC6A (IntAct/BioGRID) [PMID 27880917]; TRAF4 (IntAct/BioGRID) [PMID 32296183]; TRAPPC6A (IntAct/BioGRID) [PMID 32296183]; TRPS1 (IntAct/BioGRID) [PMID 27880917]; TSSK3 (IntAct/BioGRID) [PMID 32296183]; UQCRFS1P1 (BioGRID) [PMID 27432908]; VAPB (BioGRID) [PMID 27432908]; VPS37C (IntAct/BioGRID) [PMID 32296183]; ZNF609 (IntAct/BioGRID) [PMID 27880917].